Organism: Homo sapiens
Source: Rat Genome Database disease ontology annotations
Evidence codes: IAGP association of genotype and phenotype; ISO sequence orthology

Genes annotated directly (17):
- KCNH8 (potassium voltage-gated channel subfamily H member 8): ISO PMID:29713904
- VDR (vitamin D receptor): ISO PMID:29713904
- CRH (corticotropin releasing hormone): ISO PMID:29713904
- LCK (LCK proto-oncogene, Src family tyrosine kinase): ISO PMID:29713904
- ASNS (asparagine synthetase (glutamine-hydrolyzing)): ISO PMID:29713904
- BARD1 (BRCA1 associated RING domain 1): ISO PMID:29713904
- ITM2B (integral membrane protein 2B): IAGP from OMIM
- INHBA (inhibin subunit beta A): ISO PMID:29713904
- TBX5 (T-box transcription factor 5): ISO PMID:29713904
- ACVR1C (activin A receptor type 1C): ISO PMID:29713904
- PHLDA1 (pleckstrin homology like domain family A member 1): ISO PMID:29713904
- PTPRC (protein tyrosine phosphatase receptor type C): ISO PMID:29713904
- SH3RF1 (SH3 domain containing ring finger 1): ISO PMID:29713904
- PF4 (platelet factor 4): ISO PMID:29713904
- CARD9 (caspase recruitment domain family member 9): ISO PMID:29713904
- CDKN1A (cyclin dependent kinase inhibitor 1A): ISO PMID:29713904
- FCGR1A (Fc gamma receptor Ia): ISO PMID:29713904

Disease: RETINAL DYSTROPHY WITH INNER RETINAL DYSFUNCTION AND GANGLION CELL ABNORMALITIES
Identifier: DOID:9004745
Synonyms: RDGCA; Retinal dystrophy with inner nuclear layer and ganglion cell anomalies
Parent terms: is a fundus dystrophy
